GATA3 (GATA binding protein 3)
Homo sapiens, ChIP-Atlas target genes

Method: ChIP-seq peaks within 1 kb of the transcription start site, averaged over public experiments; at most 1,000 genes are listed

Genes ranked by mean peak score (1000):
NEMF, STK40, NAA38, CYB5D1, ZNF669, RFESD, RBM27, FAM32A, PSAP, PIK3CA, RGPD5, HINT1, RGPD6, CRIP1, RGPD8, DDX41, MYORG, SMARCA5, RANBP2, PTGR2, ATG4C, GPR137, LSMEM1, SLC45A4, EXOG,
SEPTIN9, ITSN1, CRYZL1, ZG16B, KLC2, GPRC5A, PALS1, NR2F2, TUT1, KMT5C, MTRFR, WDR74, CACNB2, INO80, NSUN6, CLPB, YLPM1, HMG20B, AGO2, PSMC4, CHD3, C8orf76, NBN, IQCH, AAGAB,
MAPK10, EPS8, ZNF737, ZFPM1, ATF6, CYP27B1, SRP72, EBP, PEX7, SMG7, LRIG2, HSP90AA1, TSLIG1, RBBP4, WDR20, IER5, ATP6V0E1, CPOX, TFF1, RAD23B, H4C3, PPIL3, NIF3L1, ZNF670, ELMOD2,
ADAR, BRAP, ACAD10, TRIM37, ERLN, ALDH4A1, RBM45, NEK1, TBX3, ORAI3, COLEC12, PDCL3, FAM20B, CDKL1, EFNA3, CD9, AHCY, B3GNT2, ZNF44, TRIQK, GTSF1L, PIKFYVE, CALM2, IVNS1ABP, PIK3R1,
ZNF526, DEDD2, LIMA1, RHBDD2, ADCK1, ZNG1E, POU5F1, SALL4, RBL2, INSIG1, KMT2A, SHPRH, ELOVL5, HMCN1, METTL13, SPINK4, TLE3, DCTN1, BSG, HNRNPL, HSF1, B3GNT8, ZNF736, FZR1, EVPL,
PDZK1, SRI, DHRS7B, TMEM106B, SDE2, MBOAT7, KCTD3, DSE, TSPYL4, MTRNR2L8, LATS1, CD59, DERA, SLC35D1, TRAF4, PRCC, NFATC2IP, PGC, TTC13, BOP1, GTF2IRD2B, CRHR1, PPA1, TGFB2, PRPF38B,
KRTAP3-1, TOGARAM1, KLHL28, SGK1, ZNG1C, ZNF419, DRC4, DNPEP, SEMA5B, MITF, TFAP2A, PRRC1, DBI, C2orf76, FAM107B, TMTC3, CEP290, NIPSNAP1, HEATR4, SYTL2, VEPH1, MTRNR2L2, ACOT7, TMEM229B, ZNF292,
SCAF11, STAT6, STC1, ZNF141, SYF2, ANXA3, SLC1A5, GDPGP1, CIB1, ERAP2, DHCR24, RRBP1, RNF220, FTCDNL1, ZNF799, POLR3B, ZNG1F, STK39, ANXA9, ALOXE3, METTL23, JMJD6, PLEKHA6, HTR5A, ZNF485,
CNOT11, PSTK, AP3S1, NUDT3, CMPK2, ECSIT, HILPDA, SIN3B, BATF, EHF, SSUH2, ZNF322, KIAA1217, SDF2L1, RUMY1, DOP1B, COQ5, GSTA4, GRWD1, TTC3, PIGP, GSTP1, RAPGEF2, CCT5, ATPSCKMT,
CELF1, RHBG, GEM, NRL, PDGFB, PSMA1, RHOBTB1, ZNF750, EIF2B5, FOXP2, ZNG1B, CRKL, VAMP4, KLHL2, TASP1, HPD, ANXA6, UEVLD, PCK2, DRC8, BMP4, RPN2, ZBED5, KDM1A, WDPCP,
MDH1, PEX3, GREB1, MROH8, TENT5C, PCGF1, PSMD9, KLHDC7B, USP53, GALNT12, USF1, RPL10A, HYOU1, AMOTL1, TEAD4, QPRT, TNPO1, H4C4, SMG6, NXPE3, TPD52L1, IGFL4, TSPEAR, TP53BP1, CHPT1,
COMMD1, OGFRL1, CYP4F8, DBR1, SCFD2, PPFIBP2, VIPAS39, AHSA1, UTP3, MINK1, ZNF823, LETM2, TNPO2, RPTOR, GARS1, ADAT2, SGPL1, ZNF253, HSD3B1, H2AC15, CIMIP6, NCKIPSD, LCMT2, MAPDA, ACTR1B,
EIF4E, SMAD7, DIO2, SPAG4, ZNF281, ZC3H15, LNPEP, MVB12A, RESF1, SMARCA2, SMYD3, RHOH, POLR2G, ACAD9, GCH1, TRIB1, SYNRG, JARID2, OSBPL8, ODAPH, GRK6, FRMD4A, HPS6, PDE4DIP, LOC100287896,
LIPT2, PSPC1, DDX39A, NOL4, MYNN, USP22, BST2, PRSS23, ZNF26, HK1, MME, ATP2C1, PKIB, ARHGAP32, EEF1A2, SPRY4, TNFRSF19, LARP4, ALDH3B2, IQGAP2, MT2A, CYTH1, NHLH2, TAS2R13, BAIAP2,
COQ7, SNX3, ADARB1, LRRFIP2, BTRC, RNF43, UIMC1, GATA6, NADSYN1, RTL10, GNB1L, IGSF3, COX16, RBM8A, AGR2, F7, SEC14L1, RFXANK, FYN, INPP4B, TUBB, RGS20, ACP6, MFAP4, SLC75A1,
ALAS1, CXCL9, GIMD1, CACYBP, B4GALNT3, CCDC174, FAM149A, SNRPD2, QPCTL, RAB20, ARHGDIB, PIK3C2G, SNAI2, ATP6V1F, SPAG1, DSTN, MAPRE2, XTBD1, SLC71A1, CYP3A43, AASS, INSL6, NAF1, GLRX2, IL2RB,
HMGB2, BORCS8, RIN1, ABLIM2, MTRF1L, RPS13, C1QTNF6, IL38, SLC36A1, PRR18, PLA2G2C, DCTN6, SRSF11, ANKRD28, ZSCAN30, ZBTB18, ANKRD40, EIF2AK3, BTG2, HEXIM1, CREG1, TMEM161A, CFLAR, RFWD3, LRBA,
SEPSECS, IFT43, PTPRG, ANKRD17, ATXN7, CLDN5, AGAP3, TFB2M, CREB3L3, CNST, DENR, REST, GHRH, LCNL1, PABPC4L, DYNLRB1, AHCYL1, ZNF414, VIPR1, TACSTD2, SP5, LGALS8, LACC1, CCDC122, TMPRSS11F,
EFCAB14, PPP1R15A, HCAR1, SOX5, ZC3H14, ZBTB38, LNPK, WWP1, SRD5A3, ZNF444, VPS37A, CNOT7, ZNF165, ZNF443, ZNG1A, USP9X, SPCS3, CLDND1, CCDC91, EVI5L, ARL6IP1, RIN2, ZNF48, NUDT9, RCN1,
WNT5B, IQSEC2, AHCYL2, NEK10, TZMP1, TOPORS, SLC41A2, DCAKD, UBXN10, SLC7A2, CASC3, COX11, CYRIB, ARHGEF6, NR1H3, ACP2, SDCBP, ARHGAP12, ABT1, CDH18, BOD1, CSGALNACT1, COL14A1, ZDHHC6, VTI1A,
FFAR2, HABP2, INTS7, DTL, NDUFC2-KCTD14, NDUFC2, ASPM, ZC3H8, EPB41L1, NTNG2, NPEPPS, USP32, PLAAT5, LMNA, LSM14A, TXNIP, CHN2, NT5C2, CDKN2B, GARIN3, MRPL34, DGAT1, SRP54, DAPK2, TRPS1,
MAGI1, BTG1, CSTF1, AURKA, PKP1, H3-3B, EIF2S2, SIRT4, C5orf24, RANBP9, KCNB2, MXI1, CFAP90, CD8A, ADK, CBLL1, RPS6KA2, TTC6, FOXA1, SRPK1, PROCR, NDUFV3, SHD, GTF2IRD2, DECR1,
OSGEP, APEX1, PPP2R3A, GRHL3, PBLD, NAALADL2, POLA2, MRI1, RPL35, ARPC5L, ATP5MJ, SLC25A3, L3HYPDH, CHD1L, SASH1, STAT1, FDFT1, ZNF613, PSMC6, EVPLL, STX18, EEF1A1, ANP32E, RABEPK, RIGI,
DYNLT1, ZNF81, HSD17B4, SNRPD1, H4C8, IL20, CLCN3, DYNC2H1, UNC13D, PPP2R5E, AP2S1, BAZ1A, GPN2, BSCL2, ASIC3, STXBP4, EIF4ENIF1, IFNAR1, GNG3, RAVER1, CCNF, ARHGEF11, AP2A2, KRT8, PFDN1,
RBM15, ETFB, SIK1B, SIK1, CSMD3, ARL17B, ARL17A, PHF6, JKAMP, DCAF7, CCDC9B, SNX10, ABHD16A, ACOT2, COPZ1, SPHK2, RPL18, FAM151B, NOP58, TMBIM1, NPC2, AP3M1, GRAMD1C, NDUFB7, RASSF1,
NBR1, SEMA3C, H3Y1, B2M, NHLRC4, VCPKMT, SNW1, ACTA2, NEK2, RAD18, C3orf86P, DLC1, CXCL2, IGFBP3, P2RY6, RPRD2, HDAC9, STS, DCAF15, SAE1, PPAN-P2RY11, PPAN, GSTCD, HES5, CCNB1IP1,
AIM2, RASA3, CENPL, GBP2, EXOSC2, MRPL27, EME1, GOSR1, CRNDE, MDM4, GMEB1, RHOD, NDUFB5, MRPL47, SACK1A, LRRK2, COG6, CAPRIN2, DLG2, ZNF341, MTMR4, ATXN7L2, FBXO11, RBBP8NL, HYAL4,
LRRC15, ZC3H12D, MNMIP1, TOX4, RAB2B, CDC50A, PTMS, TPD52L2, IFRD1, DAB2, ESR1, FDPS, PRPSAP2, TNF, DDX49, COPE, OR13J1, OSER1, SNRNP70, ATP5IF1, NFKBIL1, ATP6V1G2, ARFGAP2, TMEM106C, MPP4,
KDELR2, MGP, RPGRIP1, DDAH2, NFKBIB, ARHGEF3, SKIC3, TRAF3IP2, HSPH1, ZNF397, ICAM5, EFNA4, PSMD12, HTR2B, ITGBL1, RHEX, FIS1, NUCB2, FUNDC2, RGS22, CEP97, IL13, BANP, BRIP1, PKM,
PWWP2B, DARS2, TTC8, CDK17, EFCAB10, LRRC1, THEM4, PLIN5, KRT7, SCFD1, AMFR, GRAMD2B, FMN1, NDFIP1, SLC11A2, SDK1, ARHGEF9, PDE4D, SIRT2, C1orf53, ZBTB6, TMEM217, TBC1D22B, RPS6, OLFM1,
C18orf63, ANGPT1, MBNL1, BLCAP, DHRS7, DR1, CD58, RPS15, SLC25A30, B4GAT1, TIMM17B, PQBP1, TFE3, INKA2, GRB14, TRAPPC9, TGIF1, GGA2, PI16, CCM2, HYCC1, ZMAT4, B3GALT5, AKAP1, TNS1,
PSMD3, DBT, RPLP1, UQCC3, LBHD1, TOM1, ZNF93, IFI16, KRTAP3-2, SCPEP1, SCHIP1, MINDY4B, SLC7A5, DDX20, PPP1CC, TTLL7, AASDH, RPS24, HNRNPF, CDK12, TEX10, LYL1, RBMS3, VCF1, SELENOP,
IRAK2, ST3GAL6, COQ8B, KCNK2, POLA1, MAP1S, NR3C1, GLYATL1, MTNAP1, SLC39A6, BTBD10, SLC25A23, C9orf72, KIF1B, ETV1, IFIT5, TJP1, TNFAIP8, H2BC15, GNAI2, SAYSD1, UGT1A6, ICAM2, ETFDH, C4orf46,
G6PC3, PPP2R1A, RCAN3, NAA80, HYAL3, THOC1, RAI14, GPRIN2, ADGRF4, LARP1, SLIRP, ALKBH1, MAP2K6, SMAD5, SNPH, CALR, PDCD1LG2, ATL1, PCIF1, ACY1, PLEKHB2, MINDY1, MAK16, NPR2, MIGA2,
RBM47, MCU, CCDC150, VPS13C, VAPA, DNMT3B, AQP1, RFC1, PCDH17, FZD2, PIK3IP1, DDX17, SET, NKIRAS1, TANK, MEF2C, DDX39B, DDX50, MCCC2, ACSL1, HBS1L, BCL2L13, IL22RA2, TAF11, ARMC9,
PCMT1, YEATS2, PPP1R3C, PSMG1, GLIPR1L1, RPS7, RGS16, TAL2, TP53INP2, MYH7B, GSS, OSBPL6, SAMHD1, CATSPER3, ZSWIM7, RAB3IP, LIN7C, NCAPH, CD2AP, SEMA3E, PHACTR1, TUBE1, FAM229B, PPM1D, CHST11,
ACACB, OGT, DDX59, HNRNPH3, LRP6, ANKRD1, ANKUB1, TMOD3, RAD52, G3BP2, CAMK4, CAPN1, PLA2G6, RPUSD4, SIRAL1, C1QTNF9, HNMT, FAM135A, PCBP2, BNIP3L, TBCCD1, ZNF565, PAMR1, HACL2, PSMA4,
ZNF45, PCYOX1, SAMSN1, ZNF609, ZNF146, NCAPG, FABP6, H2AZ2, SRPK2, PRRC2A, FNDC3A, SLC26A9, MTOR, TBCA, MACC1, TMEM33, GPSM2, LCP1, HBD, BCDIN3D, PCNX4, BCL7A, BEND3, FLCN, WNT3,
BCL2L1, LMBR1L, CFAP45, ZNF441, ZCCHC24, NMRAL1, HMOX2, ZNF668, IL1RAP, CREM, GPD2, TEFM, CYSRT1, MAP3K4, CLU, KRAS, PPT1, COX7C, POLG, REXO2, SNX12, NUDT13, CXCL13, ZNF765-ZNF761, ZNF765,
PPP1R12B, XPO1, SC5D, VDR, CD99L2, SNRPB, JDP2, PIF1, PDCD7, RPS10-NUDT3, RPS10, FGD4, ATXN2L, ZNF684, OPA1, DNAJB1, STRA6, BIRC3, KCNJ13, DENND5B, RNF187, ZNF585B, TBX2, SUFU, GAREM1
